GO term: grooming behavior
Species: Homo sapiens
Database: Gene Ontology annotations
Description: The specific behavior of an organism relating to grooming, cleaning and brushing to remove dirt and parasites.
Identifier: GO:0007625
Synonyms: grooming behaviour
Parent terms: is a behavior
Aspect: biological process
Evidence codes: IEA electronic annotation

Genes annotated directly: involved in, IEA (5):
AVP, AVPR1A, OXT, QRFP, SLC1A1
